Organism: Homo sapiens
Source: Harmonizome dataset DGIdb Drug Targets 2026
Set type: drug
Association: protein-drug associations by data aggregation and curation
Measurement: association by data aggregation

Genes (9):
HDGF, ITGAM, THBS1, HSPB1, PRL, PLAU, IL2, BDNF, VDR

Set: PROTEIN KINASE C INHIBITOR
Link: https://dgidb.org/results?searchType=drug&searchTerms=PROTEIN KINASE C INHIBITOR
